Organism: Drosophila melanogaster
Source: FlyEnrichr library GO Biological Process GeneRIF Predicted zscore
Set type: genes predicted for the term from their co-expression with genes already linked to it

Genes (50):
- syd (sunday driver)
- htt (huntingtin)
- Hipk (Homeodomain interacting protein kinase)
- Vav (Vav guanine nucleotide exchange factor)
- pigs (pickled eggs)
- RhoGAP100F (Rho GTPase activating protein at 100F)
- subdued (subdued)
- unc79 (uncoordinated 79)
- beta-Spec (beta Spectrin)
- alpha-Spec (alpha Spectrin)
- hppy (happyhour)
- EndoA (Endophilin A)
- Ca-alpha1D (Ca[2+]-channel protein alpha[[1]] subunit D)
- pan (pangolin)
- NaCP60E (Na channel protein 60E)
- unc-13 (unc-13)
- spg (sponge)
- ps (pasilla)
- Piezo (piezo)
- Dark (Death-associated APAF1-related killer)
- l(2)gd1 (lethal (2) giant discs 1)
- Prosap (prosap)
- Itpr (Inositol 1,4,5,-trisphosphate receptor)
- C3G (C3G guanyl-nucleotide exchange factor)
- Sara (Smad anchor for receptor activation)
- shot (short stop)
- Rbcn-3A (Rabconnectin-3A)
- sky (skywalker)
- qvr (quiver)
- mon2 (monensin sensitivity 2)
- trio (trio)
- bchs (blue cheese)
- Khc-73 (Kinesin heavy chain 73)
- Apc (APC-like)
- stac (staccato)
- hiw (highwire)
- unc80 (uncoordinated 80)
- AP-2alpha (Adaptor Protein complex 2, alpha subunit)
- Vps13 (Vacuolar protein sorting 13)
- raw (raw)
- Pvr (PDGF- and VEGF-receptor related)
- dnr1 (defense repressor 1)
- puc (puckered)
- cora (coracle)
- Pi4KIIIalpha (Phosphatidylinositol 4-kinase III alpha)
- Fife (fife)
- Cadps (Calcium-dependent secretion activator)
- kst (karst)
- Dab (Disabled)
- na (narrow abdomen)

Set: defense response to bacterium (GO:0042742)
